# Paraneoplastic Cerebellar Degeneration

Organism: Homo sapiens
Source: Harmonizome dataset DisGeNET Gene-Disease Associations
Set type: disease
Association: gene-disease associations curated from genetic association studies
Measurement: genetic association by data aggregation from genome-wide association and other genetic association studies

Genes (18):
ZIC1, MAS1L, CREB3, SOX2, CDR2L, ALK, CDR2, TRAT1, ERBB2, MAZ, FABP7, COX8A, TRIM9, ZIC4, CA8, CST3, TRIM67, IFNG

Link: https://www.disgenet.org/browser/0/1/0/C0393534
